Compound: PNU-37883
Species: Homo sapiens
Database: Probes & Drugs

Targets (6):
- CHRM1 (cholinergic receptor muscarinic 1): biochemical pActivity 4.8
- CYP2D6 (cytochrome P450 family 2 subfamily D member 6 (gene/pseudogene)): biochemical pActivity 6.2
- CYP3A4 (cytochrome P450 family 3 subfamily A member 4): biochemical pActivity 4.7
- PMP22 (peripheral myelin protein 22): biochemical pActivity 4.07
- THPO (thrombopoietin): biochemical pActivity 5.1
- TSHR (thyroid stimulating hormone receptor): biochemical pActivity 5.75
